# RESPIRATORY CHAIN COMPLEX IV

Organism: Homo sapiens
Source: Enrichr library COMPARTMENTS Curated 2025
Set type: proteins located in a subcellular compartment
Resource: https://compartments.jensenlab.org/Search

Genes (13):
COX4I1, COX4I2, COX5A, COX6A1, COX6A2, COX6B1, COX7B, COX7B2, COX7C, COX8A, COX8C, COXFA4, COXFA4L2
